# Abnormal Miniature Excitatory Postsynaptic Currents MP:0004753

Organism: Mus musculus
Source: Enrichr library MGI Mammalian Phenotype Level 4 2024
Set type: genes associated with a phenotype
Resource: http://www.informatics.jax.org/

Genes (89):
- Ank2 (ankyrin 2, brain)
- Atp6v0a1 (ATPase, H+ transporting, lysosomal V0 subunit A1)
- Atp9a (ATPase, class II, type 9A)
- Bbs4 (Bardet-Biedl syndrome 4)
- Btbd9 (BTB domain containing 9)
- Cacna1a (calcium channel, voltage-dependent, P/Q type, alpha 1A subunit)
- Cacna1b (calcium channel, voltage-dependent, N type, alpha 1B subunit)
- Cacng2 (calcium channel, voltage-dependent, gamma subunit 2)
- Cacng4 (calcium channel, voltage-dependent, gamma subunit 4)
- Caprin1 (cell cycle associated protein 1)
- Cd44 (CD44 antigen)
- Cdh8 (cadherin 8)
- Celf4 (CUGBP, Elav-like family member 4)
- Chrd (chordin)
- Chrdl1 (chordin-like 1)
- Dlgap2 (DLG associated protein 2)
- Dlgap4 (DLG associated protein 4)
- Dnm1 (dynamin 1)
- Ehmt1 (euchromatic histone methyltransferase 1)
- Eif4ebp2 (eukaryotic translation initiation factor 4E binding protein 2)
- Epha4 (Eph receptor A4)
- Fbxl20 (F-box and leucine-rich repeat protein 20)
- Fmr1 (fragile X messenger ribonucleoprotein 1)
- Gria3 (glutamate receptor, ionotropic, AMPA3 (alpha 3))
- Grin1 (glutamate receptor, ionotropic, NMDA1 (zeta 1))
- Grin2a (glutamate receptor, ionotropic, NMDA2A (epsilon 1))
- Grin2b (glutamate receptor, ionotropic, NMDA2B (epsilon 2))
- Grin2c (glutamate receptor, ionotropic, NMDA2C (epsilon 3))
- Gripap1 (GRIP1 associated protein 1)
- Gsg1l (GSG1-like)
- Homer1 (homer scaffolding protein 1)
- Iqsec2 (IQ motif and Sec7 domain 2)
- Kctd13 (potassium channel tetramerisation domain containing 13)
- Lrfn4 (leucine rich repeat and fibronectin type III domain containing 4)
- Lrrtm3 (leucine rich repeat transmembrane neuronal 3)
- Lrrtm4 (leucine rich repeat transmembrane neuronal 4)
- Lzts1 (leucine zipper, putative tumor suppressor 1)
- Madd (MAP-kinase activating death domain)
- Mapk8ip2 (mitogen-activated protein kinase 8 interacting protein 2)
- Mapt (microtubule-associated protein tau)
- Pfn2 (profilin 2)
- Nbea (neurobeachin)
- Nedd4 (neural precursor cell expressed, developmentally down-regulated 4)
- Nlgn3 (neuroligin 3)
- Arc (activity regulated cytoskeletal-associated protein)
- Nppc (natriuretic peptide type C)
- Nptn (neuroplastin)
- Nrn1 (neuritin 1)
- Nrxn1 (neurexin I)
- Nrxn3 (neurexin III)
- Otof (otoferlin)
- Pacsin1 (protein kinase C and casein kinase substrate in neurons 1)
- Pip5k1c (phosphatidylinositol-4-phosphate 5-kinase, type 1 gamma)
- Plppr4 (phospholipid phosphatase related 4)
- Ppp1r9a (protein phosphatase 1, regulatory subunit 9A)
- Prrt2 (proline-rich transmembrane protein 2)
- Rem2 (rad and gem related GTP binding protein 2)
- Rnf112 (ring finger protein 112)
- Rnf19a (ring finger protein 19A)
- Ryr2 (ryanodine receptor 2, cardiac)
- Scamp5 (secretory carrier membrane protein 5)
- Scn11a (sodium channel, voltage-gated, type XI, alpha)
- Scn1a (sodium channel, voltage-gated, type I, alpha)
- Sh3rf2 (SH3 domain containing ring finger 2)
- Shank2 (SH3 and multiple ankyrin repeat domains 2)
- Shank3 (SH3 and multiple ankyrin repeat domains 3)
- Shisa7 (shisa family member 7)
- Slc12a5 (solute carrier family 12, member 5)
- Slc17a6 (solute carrier family 17 (sodium-dependent inorganic phosphate cotransporter), member 6)
- Slc17a7 (solute carrier family 17 (sodium-dependent inorganic phosphate cotransporter), member 7)
- Slc29a1 (solute carrier family 29 (nucleoside transporters), member 1)
- Slc9a9 (solute carrier family 9 (sodium/hydrogen exchanger), member 9)
- Snap25 (synaptosomal-associated protein 25)
- Snap91 (synaptosomal-associated protein 91)
- Snca (synuclein, alpha)
- Sorbs2 (sorbin and SH3 domain containing 2)
- Stx1b (syntaxin 1B)
- Syde1 (synapse defective 1, Rho GTPase, homolog 1 (C. elegans))
- Syn2 (synapsin II)
- Syngap1 (synaptic Ras GTPase activating protein 1 homolog (rat))
- Syt1 (synaptotagmin I)
- Syt2 (synaptotagmin II)
- Tbc1d24 (TBC1 domain family, member 24)
- Tmem108 (transmembrane protein 108)
- Tmem59 (transmembrane protein 59)
- Tspan7 (tetraspanin 7)
- Vamp2 (vesicle-associated membrane protein 2)
- Ythdf1 (YTH N6-methyladenosine RNA binding protein 1)
- Zdhhc7 (zinc finger, DHHC domain containing 7)
